Lung v1-L2-Serous
Homo sapiens, Enrichr library Azimuth 2023

Set type: marker genes of a cell type
Resource: https://azimuth.hubmapconsortium.org/

Genes (9):
- LPO (lactoperoxidase)
- LYZ (lysozyme)
- PHB1 (prohibitin 1)
- PRB3 (proline rich protein BstNI subfamily 3)
- PRB4 (proline rich protein BstNI subfamily 4)
- PRH2 (proline rich protein HaeIII subfamily 2)
- PRR4 (proline rich 4)
- TCN1 (transcobalamin 1)
- TESC (tescalcin)
